Organism: Homo sapiens
Source: DisGeNET, all sources
Class: Finding

Score 0.1 to 0.3 (85):
- AHSG (alpha 2-HS glycoprotein)
- FAS (Fas cell surface death receptor)
- ATR (ATR checkpoint kinase)
- CBS (cystathionine beta-synthase)
- CDH3 (cadherin 3)
- CDSN (corneodesmosin)
- CENPE (centromere protein E)
- COL17A1 (collagen type XVII alpha 1 chain)
- DKC1 (dyskerin pseudouridine synthase 1)
- DSC3 (desmocollin 3)
- ERCC2 (ERCC excision repair 2, TFIIH core complex helicase subunit)
- ERCC3 (ERCC excision repair 3, TFIIH core complex helicase subunit)
- EXT1 (exostosin glycosyltransferase 1)
- GTF2E2 (general transcription factor IIE subunit 2)
- HLA-DRA (major histocompatibility complex, class II, DR alpha)
- IGF1R (insulin like growth factor 1 receptor)
- ITGA3 (integrin subunit alpha 3)
- ITGB6 (integrin subunit beta 6)
- JUP (junction plakoglobin)
- KRT17 (keratin 17)
- LIG4 (DNA ligase 4)
- LMNA (lamin A/C)
- OCRL (OCRL inositol polyphosphate-5-phosphatase)
- PARN (poly(A)-specific ribonuclease)
- PCNT (pericentrin)
- PPP1CB (protein phosphatase 1 catalytic subunit beta)
- PRKD1 (protein kinase D1)
- RBBP8 (RB binding protein 8, endonuclease)
- DPF2 (double PHD fingers 2)
- SMARCA2 (SWI/SNF related BAF chromatin remodeling complex subunit ATPase 2)
- SMARCA4 (SWI/SNF related BAF chromatin remodeling complex subunit ATPase 4)
- SMARCB1 (SWI/SNF related BAF chromatin remodeling complex subunit B1)
- SMARCC2 (SWI/SNF related BAF chromatin remodeling complex subunit C2)
- SMARCE1 (SWI/SNF related BAF chromatin remodeling complex subunit E1)
- TERT (telomerase reverse transcriptase)
- TRPS1 (transcriptional repressor GATA binding 1)
- WRN (WRN RecQ like helicase)
- PCGF2 (polycomb group ring finger 2)
- RNF113A (ring finger protein 113A)
- SHOC2 (SHOC2 leucine rich repeat scaffold protein)
- ARID1A (AT-rich interaction domain 1A)
- TP63 (tumor protein p63)
- HDAC4 (histone deacetylase 4)
- FIG4 (FIG4 phosphoinositide 5-phosphatase)
- ZMPSTE24 (zinc metallopeptidase STE24)
- TRAIP (TRAF interacting protein)
- PLK4 (polo like kinase 4)
- GJB6 (gap junction protein beta 6)
- SPINK5 (serine peptidase inhibitor Kazal type 5)
- POLR3A (RNA polymerase III subunit A)
- B4GALT7 (beta-1,4-galactosyltransferase 7)
- CEP152 (centrosomal protein 152)
- ADNP (activity dependent neuroprotector homeobox)
- KAT6B (lysine acetyltransferase 6B)
- KANK2 (KN motif and ankyrin repeat domains 2)
- KIFBP (kinesin family binding protein)
- ZBTB20 (zinc finger and BTB domain containing 20)
- PTPN22 (protein tyrosine phosphatase non-receptor type 22)
- TINF2 (TERF1 interacting nuclear factor 2)
- SLC25A24 (solute carrier family 25 member 24)
- RTEL1 (regulator of telomere elongation helicase 1)
- SOX18 (SRY-box transcription factor 18)
- RIN2 (Ras and Rab interactor 2)
- NSUN2 (NOP2/Sun RNA methyltransferase 2)
- NOP10 (NOP10 ribonucleoprotein)
- NHP2 (NHP2 ribonucleoprotein)
- VAC14 (VAC14 component of PIKFYVE complex)
- HR (HR lysine demethylase and nuclear receptor corepressor)
- CPAP (centrosome assembly and centriole elongation protein)
- HDAC8 (histone deacetylase 8)
- ARID1B (AT-rich interaction domain 1B)
- ACD (ACD shelterin complex subunit and telomerase recruitment factor)
- EPS8L3 (EPS8 signaling adaptor L3)
- WNT10A (Wnt family member 10A)
- NECTIN4 (nectin cell adhesion molecule 4)
- ATRIP (ATR interacting protein)
- KRT74 (keratin 74)
- B3GALT6 (beta-1,3-galactosyltransferase 6)
- EDARADD (EDAR associated via death domain)
- MPLKIP (M-phase specific PLK1 interacting protein)
- KRT25 (keratin 25)
- ARID2 (AT-rich interaction domain 2)
- UBR1 (ubiquitin protein ligase E3 component n-recognin 1)
- GTF2H5 (general transcription factor IIH subunit 5)
- RNU4ATAC (RNA, U4atac small nuclear)

Disease: Sparse scalp hair
UMLS: C1857042
